Gene list: PMC2213224__F8
Species: Homo sapiens
Database: Harmonizome dataset PFOCR Pathway Figure Associations 2024
Description: Interaction of CagA with Crk plays an important role in Helicobacter pylori-induced loss of gastric epithelial cell adhesion (Pathway Figure Optical Character Recognition, )
Study: PMC2213224
Link: https://pfocr.wikipathways.org/figures/PMC2213224__F8.html
Set type: pathway
Association: protein-pathway associations extracted from figures in published literature
Measurement: association by literature curation

Genes (7):
- CRK (CRK proto-oncogene, adaptor protein)
- SRC (SRC proto-oncogene, non-receptor tyrosine kinase)
- CRKL (CRK like proto-oncogene, adaptor protein)
- GRB2 (growth factor receptor bound protein 2)
- RAF1 (Raf-1 proto-oncogene, serine/threonine kinase)
- HRAS (HRas proto-oncogene, GTPase)
- RAC1 (Rac family small GTPase 1)
